Organism: Homo sapiens
Source: Harmonizome dataset DISEASES Curated Gene-Disease Association Evidence Scores
Set type: disease
Association: gene-disease associations by integrating evidence from manual literature curation
Measurement: association by literature curation

Genes (10):
BMP15, DIAPH2, FIGLA, FMR1, FOXL2, HFM1, NOBOX, NR5A1, POF1B, STAG3

Set: premature ovarian failure
An ovarian disease where ovaries do not produce estrogen despite high levels of circulating gonadotropins in women under 40. (Human Disease Ontology, DOID_5426)
